# Mouse Motor Cortex-cluster-S100b+ Layer 5 Glutamatergic Neuron, Intratelencephalon-Projecting 2

Organism: Mus musculus
Source: Enrichr library Azimuth 2023
Set type: marker genes of a cell type
Resource: https://azimuth.hubmapconsortium.org/

Genes (9):
AC129186.1 Blnk Cdh12 Cdh9 Galntl6 Gpc6 Ncam2 Rspo2 S100b
